# PD181354

Organism: Homo sapiens
Source: Probes & Drugs

Targets (16):
- GABRA1 (gamma-aminobutyric acid type A receptor subunit alpha1): biochemical pActivity 7.72
- GABRA2 (gamma-aminobutyric acid type A receptor subunit alpha2): biochemical pActivity 7.72
- GABRA3 (gamma-aminobutyric acid type A receptor subunit alpha3): biochemical pActivity 7.72
- GABRA4 (gamma-aminobutyric acid type A receptor subunit alpha4): biochemical pActivity 7.72
- GABRA5 (gamma-aminobutyric acid type A receptor subunit alpha5): biochemical pActivity 7.72
- GABRA6 (gamma-aminobutyric acid type A receptor subunit alpha6): biochemical pActivity 7.72
- GABRB1 (gamma-aminobutyric acid type A receptor subunit beta1): biochemical pActivity 7.72
- GABRB2 (gamma-aminobutyric acid type A receptor subunit beta2): biochemical pActivity 7.72
- GABRB3 (gamma-aminobutyric acid type A receptor subunit beta3): biochemical pActivity 7.72
- GABRD (gamma-aminobutyric acid type A receptor subunit delta): biochemical pActivity 7.72
- GABRE (gamma-aminobutyric acid type A receptor subunit epsilon): biochemical pActivity 7.72
- GABRG1 (gamma-aminobutyric acid type A receptor subunit gamma1): biochemical pActivity 7.72
- GABRG2 (gamma-aminobutyric acid type A receptor subunit gamma2): biochemical pActivity 7.72
- GABRG3 (gamma-aminobutyric acid type A receptor subunit gamma3): biochemical pActivity 7.72
- GABRP (gamma-aminobutyric acid type A receptor subunit pi): biochemical pActivity 7.72
- GABRQ (gamma-aminobutyric acid type A receptor subunit theta): biochemical pActivity 7.72
